positive regulation of tooth mineralization
Mus musculus, Gene Ontology annotations

Any process that activates or increases the frequency, rate or extent of tooth mineralization, the deposition of calcium salts in tooth structures.

Identifier: GO:0070172
Parent terms: is a positive regulation of biomineral tissue development; is a regulation of tooth mineralization
Regulates: positively regulates tooth mineralization
Child terms with annotated genes: positive regulation of enamel mineralization (6)
Aspect: biological process
Evidence codes: IEA electronic annotation; ISO sequence orthology; ISS sequence or structural similarity

Genes annotated directly (2):
- Tfap2a (transcription factor AP-2, alpha): involved in, ISS; ISO
- Wnt6 (WNT family member 6): involved in, IEA; ISO

Further genes annotated to more specific terms (6):
- Amtn (amelotin)
- Cftr (CF transmembrane conductance regulator)
- Dspp (dentin sialophosphoprotein)
- Enam (enamelin)
- Odaph (odontogenesis associated phosphoprotein)
- Slc4a2 (solute carrier family 4 (anion exchanger), member 2)
